Organism: Macaca mulatta
Source: Gene Ontology annotations
Aspect: biological process
Evidence codes: IEA electronic annotation

Genes annotated directly (1):
- GATA6 (GATA binding protein 6): involved in, IEA

GO term: negative regulation of sebum secreting cell proliferation
Any process that stops, prevents or reduces the frequency, rate or extent of sebum secreting cell proliferation.
Identifier: GO:1904003
Synonyms: down regulation of sebum secreting cell proliferation; down-regulation of sebum secreting cell proliferation; downregulation of sebum secreting cell proliferation
Parent terms: is a negative regulation of epithelial cell proliferation; is a regulation of sebum secreting cell proliferation
Regulates: negatively regulates sebum secreting cell proliferation
